# metallocarboxypeptidase activity

Organism: Sus scrofa
Source: Gene Ontology annotations
Aspect: molecular function
Evidence codes: IBA biological aspect of ancestor; IEA electronic annotation; ISS sequence or structural similarity

Catalysis of the hydrolysis of a single C-terminal amino acid residue from a polypeptide chain by a mechanism in which water acts as a nucleophile, one or two metal ions hold the water molecule in place, and charged amino acid side chains are ligands for the metal ions.

Genes annotated directly (2):
- CPB1 (carboxypeptidase B1): enables, IEA; IBA; ISS
- CPA1 (carboxypeptidase A1): enables, IEA; ISS; IBA

Genes annotated directly: enables, IEA (11):
- A0A287B822
- ACE (angiotensin I converting enzyme)
- ACE2 (angiotensin converting enzyme 2)
- CPE (carboxypeptidase E)
- CPXM1 (carboxypeptidase X, M14 family member 1)
- CPXM2 (carboxypeptidase X, M14 family member 2)
- CPZ (carboxypeptidase Z)
- FOLH1B (folate hydrolase 1B)
- MATCAP1 (microtubule associated tyrosine carboxypeptidase 1)
- NAALAD2 (N-acetylated alpha-linked acidic dipeptidase 2)
- VASH1 (vasohibin 1)

Genes annotated directly: enables, IEA; IBA (13):
AGBL2 AGTPBP1 CPB2 AGBL3 LOC100513961 CPA6 CPD AGBL1 AGBL5 CPA2 CPO CPN1 CPM

Shown not to apply (1):
- AEBP1 (AE binding protein 1): enables, IBA

Identifier: GO:0004181
Parent terms: is a carboxypeptidase activity; is a metalloexopeptidase activity
Child terms with annotated genes: tubulin-tyrosine carboxypeptidase activity (1)
